# PMC9024109-Table1.xlsx-44 Genes-Group1 Vs Group2 up-Gene Symbol

Organism: Homo sapiens
Source: Enrichr library Rummagene signatures
Set type: gene sets mined from supplementary tables of open-access papers
Resource: https://rummagene.com/

Labelled up (46):
SYNPO2, AQP8, GREM1, MAFB, FABP4, ADH1B, RGS2, PTGIS, ANK2, SRPX, LMOD1, SPARCL1, GPX3, CFH, IGF1, ADH1C, CCL19, C7, FNDC1, C3, SFRP2, EFEMP1, DES, COLEC12, AOC3,
TAGLN, CNN1, SLIT2, DCN, PLN, SPOCK1, ASPN, FBXO32, EVI2B, MRC1, MAB21L2, CLMP, MFAP5, MGP, CHRDL1, VIP, SCG2, ADH1A, C1S, APOD, F13A1

Study: PMC9024109
